STAT1
Homo sapiens, Harmonizome dataset Pathway Commons Protein-Protein Interactions

signal transducer and activator of transcription 1, 91kDa. The protein encoded by this gene is a member of the STAT protein family. In response to cytokines and growth factors, STAT family members are phosphorylated by the receptor associated kinases, and then form homo- or heterodimers that translocate to the cell nucleus where they act as transcription activators. This protein can be activated by various ligands including interferon-alpha, interferon-gamma, EGF, PDGF and IL6. This protein mediates the expression of a variety of genes, which is thought to be important for cell viability in response to different cell stimuli and pathogens. Two alternatively spliced transcript variants encoding distinct isoforms have been described. [provided by RefSeq, Jul 2008] (NCBI Entrez Gene Database, 6772)

Link: http://www.ncbi.nlm.nih.gov/gene/6772
Set type: interacting protein
Association: protein-protein associations from low-throughput or high-throughput protein-protein interaction data
Measurement: association by data aggregation

Genes (1455):
ABI1, ABR, ACACA, ACAP2, ACOT11, ACOT8, ACSF2, ACSL4, ACSS2, ACTA2, ACTB, ACTC1, ACTG1, ACTN1, ACTN4, ACVR1, ADAM10, ADRA1B, ADRM1, AFDN, AGK, AGR2, AHNAK, AIDA, AIMP1,
AKAP8L, AKT1, AKT1S1, AKT2, AKT3, ALG1, ALYREF, ANAPC7, ANKFY1, ANKRD11, ANPEP, ANXA1, ANXA11, ANXA2, ANXA3, ANXA4, ANXA5, ANXA6, ANXA7, ANXA9, AP1B1, AP1G1, AP1M2, AP1S1, AP2A1,
AP2A2, AP2B1, AP2M1, AP3B1, AP3B2, AP3D1, AP3M1, AP3S1, APEH, APPL2, ARAF, ARAP1, ARAP3, ARCN1, ARF1, ARF4, ARF6, ARFGEF1, ARFGEF2, ARFRP1, ARHGAP1, ARHGAP17, ARHGAP18, ARHGAP21, ARHGAP35,
ARHGAP8, ARHGDIB, ARHGEF1, ARHGEF10L, ARHGEF11, ARHGEF12, ARHGEF2, ARHGEF26, ARHGEF6, ARL1, ARL15, ARL2, ARL5A, ARL6IP1, ARL8A, ARL8B, ARRB1, ARRB2, ASAH1, ASPH, ASPSCR1, ATF3, ATG3, ATG5, ATG7,
ATM, ATP1A1, ATP2A2, ATP5F1A, ATP5F1B, ATP5F1C, ATP5MF, ATP5MK, ATP5PO, ATP6V0C, ATP6V0D1, ATP6V1A, ATP6V1B2, ATP6V1C1, ATP6V1C2, ATP6V1D, ATP6V1E1, ATP6V1G1, ATP6V1H, ATR, ATXN10, AURKB, BABAM2, BAG2, BAG6,
BAIAP2, BAZ1A, BAZ1B, BCAP29, BCAP31, BCCIP, BCL3, BCLAF1, BET1, BIN1, BLOC1S1, BLOC1S2, BLOC1S4, BLOC1S5, BLOC1S6, BMX, BNIP1, BOLA2, BPIFB3, BPNT1, BRCA1, BSG, BSN, BZW1, BZW2,
C11orf58, CAB39, CACYBP, CAD, CADPS2, CALM1, CALR, CAMK2A, CAMK2B, CAMK2D, CAMK2G, CAND1, CANX, CAPG, CAPN1, CAPZA1, CAPZA2, CAPZB, CASK, CASP3, CASP7, CBS, CBX3, CCDC22, CCDC50,
CCDC85C, CCND1, CCR1, CCR5, CCT2, CCT3, CCT4, CCT5, CCT6A, CD9, CDC23, CDC42, CDC42BPB, CDC42BPG, CDC42EP1, CDC42SE2, CDC5L, CDIPT, CDK1, CDK11A, CDK13, CDK3, CDK4, CDK5, CDK7,
CENPF, CENPV, CEP43, CEPT1, CES2, CFL1, CHD3, CHD4, CHEK1, CHEK2, CHMP1A, CHMP1B, CHMP2A, CHMP5, CHMP6, CHP1, CHUK, CIB1, CISD2, CKAP5, CKB, CLASP2, CLCN7, CLN5, CLN6,
CLPB, CLPP, CLPX, CLTA, CLTB, CLTC, CLTCL1, CNN2, CNOT7, CNPY3, COASY, COG1, COG3, COG4, COG5, COG6, COMMD3, COPA, COPB1, COPB2, COPE, COPG1, COPG2, COPS2, COPS3,
COPS4, COPS5, COPS6, COPS7A, COPS7B, COPS8, COPZ1, COXFA4, CPLX1, CPNE1, CPNE3, CREBBP, CSE1L, CSF2, CSF2RA, CSF2RB, CSN2, CSNK1A1, CSNK1A1L, CSNK1D, CSNK2A1, CSNK2A2, CTNNA1, CTNNB1, CTNNBL1,
CTNND1, CTSA, CTSG, CTTN, CUL2, CUL3, CUL4A, CUL5, CUX1, CXCL12, CXCR4, CYB5R3, CYFIP1, CYLD, DARS1, DCTN1, DCTN2, DCTN3, DDB1, DDOST, DDX3X, DDX5, DDX6, DEFA1, DEFA3,
DEFA4, DGKE, DGKK, DGKQ, DGKZ, DHX15, DIAPH1, DIDO1, DMBT1, DNAAF5, DNAJA1, DNAJA2, DNAJA3, DNAJA4, DNAJB1, DNAJB11, DNM1L, DNM2, DNMBP, DOCK1, DOCK5, DOCK6, DOP1B, DOT1L, DPM1,
DRG1, DST, DSTN, DTNBP1, DTX3L, DTYMK, DUSP3, DYNC1H1, DYNC1I2, DYNC1LI1, DYNC1LI2, DYNLL1, DYNLRB1, E2F1, EBI3, ECPAS, ECSIT, EEF1A1, EEF1A1P5, EEF1A2, EFHD2, EGF, EGFR, EHD1, EHD4,
EIF1AD, EIF2A, EIF2AK2, EIF2AK4, EIF2B1, EIF2B2, EIF2B3, EIF2B4, EIF2B5, EIF2D, EIF3B, EIF3H, EIF3I, EIF4B, ELANE, ELMO1, ELMO3, ELOC, ELP2, EMD, ENO1, EP300, EPB41L2, EPB41L3, EPB41L5,
EPHA2, EPHB2, EPO, EPOR, EPRS1, EPS8, EPS8L2, EPS8L3, ERBB2, ERBB3, ERBIN, ERGIC1, ERGIC2, ERGIC3, ERH, ERLIN1, ERLIN2, ERP44, ESYT1, ESYT2, EXOC1, EXOC2, EXOC3, EXOC4, EXOC5,
EXOC6, EXOC7, EXOC8, EXPH5, EZR, FADD, FAF2, FANCC, FANCD2, FANCI, FAR1, FASN, FERMT1, FGD3, FGD4, FGFR3, FGFR4, FIG4, FKBP8, FLII, FLNA, FLNB, FLNC, FLOT1, FLT1,
FNBP1L, FNTB, FOS, FOXK1, FOXK2, FRMPD3, FUBP1, FUS, FYN, G6PD, GAA, GADD45GIP1, GALC, GANAB, GAPDH, GAPVD1, GATAD2A, GBA1, GBF1, GCDH, GCN1, GDI1, GDI2, GFAP, GH1,
GH2, GHR, GIGYF2, GLMN, GLUD1, GLYR1, GM2A, GNA11, GNAI1, GNAI2, GNAI3, GNAQ, GNAS, GNB1, GNB2, GNE, GOLGA7, GOLIM4, GOLPH3, GOLPH3L, GOLT1B, GOPC, GOSR1, GOSR2, GPA33,
GPN1, GPRC5A, GRB2, GRIPAP1, GRTP1, GSK3B, GSN, GSPT2, GSTK1, GTF2I, GTF3C1, GTF3C3, GTF3C5, GTF3C6, GTPBP1, H1-1, H1-10, H1-2, H1-6, H2AC12, H2AC13, H2AC14, H2AC19, H2AC20, H2AC21,
H2AC25, H2AC4, H2AC6, H2AC7, H2AJ, H2AX, H2BC12, H2BC13, H2BC14, H2BC15, H2BC18, H2BC5, H2BC7, H2BC9, H3C15, H4C6, HACD3, HADH, HADHA, HAUS1, HAUS3, HAX1, HCFC1, HDAC1, HDAC2,
HDAC3, HDAC4, HEATR1, HECTD3, HGS, HIGD1A, HIP1, HIP1R, HIRIP3, HLA-B, HLA-C, HMGB1, HNF4A, HNRNPA1, HNRNPA2B1, HNRNPAB, HNRNPC, HNRNPD, HNRNPF, HNRNPH1, HNRNPH2, HNRNPH3, HNRNPK, HNRNPM, HNRNPU,
HOOK1, HOOK2, HRAS, HSD17B12, HSF1, HSP90AB1, HSPA1B, HSPA1L, HSPA4, HSPA4L, HSPA5, HSPA6, HSPA8, HSPBP1, HSPH1, HTATSF1, HTT, HUWE1, HYOU1, IARS1, IDE, IFIH1, IFNA1, IFNA10, IFNA14,
IFNA16, IFNA17, IFNA2, IFNA21, IFNA4, IFNA5, IFNA6, IFNA7, IFNA8, IFNAR1, IFNAR2, IFNB1, IFNG, IFNGR1, IFNGR2, IGBP1, IGF2BP1, IGHA1, IGHG1, IGHG2, IGKC, IGLC1, IGLC2, IGLC6, IL12A,
IL12B, IL12RB1, IL12RB2, IL2, IL23A, IL23R, IL27, IL27RA, IL2RA, IL2RB, IL2RG, IL6, IL6R, IL6ST, ILF3, ILK, ILKAP, IMMT, IMPDH2, IPCEF1, IPO4, IPO5, IPO7, IQGAP1, IQGAP2,
IQGAP3, IRAK1, IRF1, IRF2, IRF9, IRS4, ISG15, IST1, ITPK1, JAK1, JAK2, JAK3, JMJD6, JUN, KARS1, KDELR2, KDR, KHDRBS1, KIF11, KIF1A, KIF20B, KIF2A, KIF4A, KIF5B, KIFC1,
KIT, KITLG, KLC1, KLC2, KLC4, KNDC1, KNTC1, KPNA1, KPNA2, KPNA3, KPNA4, KPNA6, KPNB1, LAGE3, LAMP1, LAMP2, LAMTOR3, LANCL1, LAP3, LARS1, LASP1, LCK, LDHA, LEMD3, LEO1,
LETM1, LGALS4, LGMN, LGR5, LIN7C, LMO2, LMO4, LMO7, LRBA, LRCH4, LRP10, LRP11, LSG1, LTF, LTN1, LYN, LYPLAL1, LYZ, LZTR1, MAD2L1, MAGED1, MAGED2, MAIP1, MAP1S, MAP2K2,
MAP2K3, MAP2K4, MAP3K1, MAP3K14, MAP3K7, MAP7, MAPK1, MAPK10, MAPK11, MAPK12, MAPK13, MAPK14, MAPK15, MAPK3, MAPK6, MAPK7, MAPK8, MAPK8IP3, MAPK9, MAPKAPK2, MAPKAPK3, MAPRE1, MARK2, MARS1, MAT2A,
MAVS, MBD1, MBD3, MCM2, MCM3, MCM5, MDC1, MDK, MGME1, MICOS13, MINPP1, MLF2, MLST8, MOB1A, MOB1B, MON2, MOSPD2, MPO, MRAS, MROH1, MSN, MTA1, MTA2, MTHFD2, MTOR,
MVB12A, MVP, MX1, MYH11, MYH14, MYH9, MYL12B, MYL6, MYL6B, MYO1B, MYO1C, MYO1E, MYO1F, MYO6, MYO7B, MYOCD, MYOF, NAA10, NAA15, NAAA, NADSYN1, NAGLU, NAP1L1, NAPA, NAPG,
NCAPG, NCKAP1, NCSTN, NDUFA8, NEDD1, NEDD4, NEFH, NEK6, NEK9, NEU1, NF1, NF2, NFKBIA, NHS, NIBAN2, NKIRAS2, NMD3, NMI, NOLC1, NOMO1, NOMO2, NONO, NOP10, NOP56, NPM1,
NRAS, NRBP1, NSF, NSMCE3, NSUN2, NTPCR, NUCLEOLIN, NUDC, NUP205, NUP50, NUP93, OAS3, OLA1, OSBP, OSBPL10, OSBPL11, OSBPL3, OSBPL8, OSGEP, OXSR1, PABPC1, PACSIN2, PAICS, PAK5, PAWR,
PCBP1, PCBP2, PCMT1, PCNA, PCTP, PCYOX1, PDCD4, PDCD6, PDCD6IP, PDE4D, PDGFB, PDGFRA, PDGFRB, PDIA3, PDS5A, PDS5B, PDXK, PDZD8, PELO, PFKFB2, PFKL, PFKM, PFKP, PFN1, PGAM5,
PGRMC1, PHB1, PHB2, PHGDH, PHKA2, PHLDA2, PHLDA3, PI4KA, PIAS1, PIAS2, PIAS3, PIAS4, PICK1, PIK3C2A, PIK3C2B, PIK3CA, PIK3R1, PIK3R4, PIN1, PIP, PIP4K2C, PITPNA, PITPNB, PITPNM1, PKM,
PKN2, PLA2G4A, PLA2G4B, PLAUR, PLCD3, PLEC, PLEK2, PLEKHA1, PLEKHA2, PLEKHA5, PLEKHA7, PLEKHF2, PLEKHG3, PLEKHH1, PLIN3, PLS1, PMF1, POLDIP2, POLR1A, POLR1C, POLR2E, POLR2H, POR, PPIA, PPIB,
PPM1A, PPM1B, PPP1CA, PPP1CB, PPP1R12A, PPP1R7, PPP1R9B, PPP2CA, PPP2R1A, PPP2R1B, PPP2R2A, PPP2R5A, PPP2R5C, PPP2R5D, PPP2R5E, PPP4R3A, PPP5C, PPP6C, PPP6R3, PPT1, PRAF2, PRDX1, PRDX3, PRKAA1, PRKAB1,
PRKAG1, PRKAR2A, PRKCA, PRKCB, PRKCD, PRKCE, PRKCG, PRKCH, PRKCI, PRKCQ, PRKCZ, PRKD1, PRKD2, PRKD3, PRKDC, PRMT1, PRMT3, PRMT5, PRP4K, PRPF8, PRPS2, PRTN3, PSAP, PSEN1, PSMC2,
PSMC3, PSMC5, PSMD3, PTER, PTK2, PTK2B, PTMA, PTP4A1, PTP4A3, PTPA, PTPN1, PTPN11, PTPN2, PTPN6, PTPN9, PTPRC, PYGB, RAB10, RAB11A, RAB11B, RAB11FIP5, RAB13, RAB14, RAB17, RAB18,
RAB19, RAB1A, RAB1B, RAB20, RAB21, RAB23, RAB25, RAB2A, RAB33B, RAB35, RAB3GAP1, RAB3GAP2, RAB43, RAB5A, RAB5B, RAB5C, RAB6A, RAB7A, RAB8A, RAB9A, RABAC1, RABEP1, RABL2A, RABL3, RABL6,
RAC1, RAC2, RACGAP1, RACK1, RALA, RALB, RAN, RANBP1, RANBP17, RANGAP1, RAP1A, RAP1GDS1, RAP2B, RAPGEF4, RARS1, RASL11A, RB1, RBBP7, RBM10, RBX1, RCC2, RCN2, RELA, REPS1, RFC3,
RHBDD2, RHEB, RHOA, RHOF, RHOG, RHOT1, RHOT2, RIC8A, RIF1, RIGI, RIMS1, RIN1, RINT1, RIPK2, RMND1, RNF11, ROCK1, RPA1, RPL11, RPL12, RPL13, RPL18, RPL19, RPL21, RPL22,
RPL23, RPL24, RPL26, RPL29, RPL3, RPL30, RPL31, RPL35, RPL35A, RPL36, RPL4, RPL5, RPL6, RPL7, RPL7A, RPLP0, RPLP1, RPLP2, RPN1, RPN2, RPS17, RPS18, RPS19, RPS26, RPS27,
RPS3, RPS3A, RPS4X, RPS6KA1, RPS6KA3, RPS6KA4, RPS6KA5, RPS6KB1, RPS7, RRAS, RRAS2, RSF1, RSU1, RTF1, RTN3, RUFY1, RUVBL1, RUVBL2, RXRA, S100A11, S100A9, SACM1L, SAG, SAR1A, SARS1,
SCAMP1, SCAMP2, SCAMP3, SCAMP4, SCARB2, SCFD1, SCFD2, SCO2, SCP2, SCYL1, SCYL2, SDC1, SDC2, SDC3, SDC4, SDF2L1, SDF4, SDHA, SEC22B, SEC23A, SEC31A, SEC61A1, SEC61B, SEC61G, SEL1L,
SELENBP1, SEPTIN10, SEPTIN11, SEPTIN14, SEPTIN2, SEPTIN7, SEPTIN8, SEPTIN9, SERBP1, SERPINB1, SERPINB6, SET, SF3B1, SF3B2, SF3B3, SFPQ, SFT2D2, SFT2D3, SGK3, SGTA, SH2D3A, SH3BP1, SH3GL2, SH3GLB1, SH3GLB2,
SHANK1, SHB, SHD, SHMT1, SHMT2, SIGMAR1, SKP1, SLC16A1, SLC1A5, SLC25A1, SLC25A10, SLC25A11, SLC25A12, SLC25A13, SLC25A19, SLC25A21, SLC25A22, SLC25A3, SLC25A33, SLC25A4, SLC25A5, SLC25A6, SLC2A1, SLC30A9, SLC39A7,
SLC3A2, SLC7A5, SMAD2, SMAD4, SMARCA2, SMARCA4, SMC1A, SMC2, SMC3, SMC4, SMG1, SMURF1, SNAP23, SNAP29, SNAPIN, SNF8, SNPH, SNRPD1, SNRPD2, SNRPF, SNTB2, SNX1, SNX12, SNX13, SNX14,
SNX15, SNX17, SNX2, SNX27, SNX3, SNX4, SNX5, SNX6, SNX7, SNX8, SNX9, SOCS3, SPC25, SPECC1L, SPIN1, SPIN3, SPTAN1, SPTBN1, SPTLC1, SRC, SRP14, SRP68, SRP72, SRPK2, SRPRB,
SRRM2, SSBP1, SSR1, SSR3, SSR4, ST13P4, STAG1, STAM, STAMBPL1, STARD10, STARD5, STARD7, STAT2, STAT3, STAT5A, STAT5B, STAT6, STEAP3, STIP1, STK38, STK39, STOML2, STRN3, STT3A, STUB1,
STX12, STX16, STX17, STX18, STX3, STX4, STX5, STX7, STXBP2, STXBP3, SUMO2, SUMO4, SUPT16H, SWAP70, SYK, SYNE2, SYNJ2BP, TAB1, TAGLN2, TALDO1, TAOK1, TAOK3, TAP1, TAP2, TARS2,
TBC1D1, TBC1D10B, TBC1D15, TBC1D17, TBC1D4, TBC1D9B, TBCD, TCOF1, TCP1, TEC, TECR, TELO2, TFRC, TGFBR1, TGFBRAP1, THOC2, THRAP3, TIMM13, TIMM23, TIMM50, TIMMDC1, TJP1, TJP2, TKFC, TLN1,
TLN2, TM9SF1, TMA7, TMED1, TMED10, TMEM33, TMOD3, TMPO, TNF, TNFAIP8, TNFRSF1A, TNFRSF1B, TNK1, TNPO1, TOM1, TOMM22, TOMM70, TP53, TP53BP1, TP53BP2, TP53I3, TPM3, TPT1, TPX2, TRADD,
TRAF2, TRAF6, TRAFD1, TRAP1, TRAPPC3, TRAPPC4, TRAPPC5, TRIM24, TRIM28, TRRAP, TSC1, TSG101, TSNAX, TTC19, TTC39B, TTI1, TUBA1A, TUBA1B, TUBA1C, TUBA3C, TUBA4A, TUBB, TUBB2A, TUBB2B, TUBB3,
TUBB4A, TUBB4B, TUBB6, TUBGCP2, TUFM, TXLNA, TXLNG, TYK2, UBA1, UBB, UBC, UBD, UBE2F, UBE2I, UBE2O, UBE2S, UBE4A, UBQLN1, UBXN1, UCHL3, UHRF1, ULK3, UNC45A, UNC93B1, URGCP,
USE1, USH1C, USO1, USP13, USP18, USP41P, USP7, USP8, USP9X, VAC14, VAMP3, VAMP7, VAMP8, VAPA, VAPB, VASP, VAV2, VCP, VDAC1, VDR, VIM, VIPAS39, VPS11, VPS16, VPS18,
VPS25, VPS26A, VPS28, VPS29, VPS33A, VPS33B, VPS35, VPS36, VPS37B, VPS39, VPS45, VPS4A, VPS4B, VPS51, VPS52, VRK1, VSNL1, VTA1, VTI1A, WASF2, WASH2P, WASHC2A, WASHC4, WASHC5, WASL,
WDFY1, WDFY3, WDR11, WDR6, WDR77, WEE1, WLS, XPO1, XPO4, XPO5, XPO7, XPOT, XRCC6, YAP1, YBX1, YES1, YIF1A, YKT6, YWHAB, YWHAE, YWHAG, YWHAQ, YWHAZ, ZFPL1, ZFYVE1,
ZNF467, ZRANB2, ZW10, ZWILCH, ZWINT
